GO term: metanephric distal tubule morphogenesis
Species: Mus musculus
Database: Gene Ontology annotations
Description: The process in which the anatomical structures of a metanephric distal tubule are generated and organized. The metanephric distal tubule is a metanephric nephron tubule that begins at the macula densa and extends to the metanephric connecting tubule.
Identifier: GO:0072287
Parent terms: is a distal tubule morphogenesis; is a metanephric nephron tubule morphogenesis; part of metanephric distal tubule development
Aspect: biological process
Evidence codes: IEA electronic annotation

Genes annotated directly (1):
- Pkd1 (polycystin 1, transient receptor potential channel interacting): involved in, IEA
